Organism: Sus scrofa
Source: Gene Ontology annotations
Aspect: molecular function
Evidence codes: IEA electronic annotation

Genes annotated directly (1):
- PSTK: enables, IEA

GO term: seryl-selenocysteinyl-tRNA kinase activity
Catalysis of the reaction: Ser-tRNA(Sec) + ATP = Sep-tRNA(Sec) + ADP.
Identifier: GO:0098620
Parent terms: is a phosphotransferase activity, alcohol group as acceptor; is a catalytic activity, acting on a tRNA
